# Crohn's disease of large bowel

Organism: Homo sapiens
Source: DisGeNET, curated associations
Class: Disease or Syndrome

Associated genes (44):
- TNF (tumor necrosis factor): score 0.51; CTD; 2 papers
- IL10 (interleukin 10): score 0.32; CTD; 1 papers
- NCF4 (neutrophil cytosolic factor 4): score 0.32; CTD; 1 papers
- NR1H4 (nuclear receptor subfamily 1 group H member 4): score 0.32; CTD; 1 papers
- CRP (C-reactive protein): score 0.31; CTD; 1 papers
- FUT2 (fucosyltransferase 2 (H blood group)): score 0.31; CTD; 1 papers
- HLA-DRB1 (major histocompatibility complex, class II, DR beta 1): score 0.31; CTD; 1 papers
- NOD2 (nucleotide binding oligomerization domain containing 2): score 0.31; CTD; 8 papers
- DNMT3A (DNA methyltransferase 3 alpha): score 0.30; CTD; 1 papers
- FN1 (fibronectin 1): score 0.30; CTD; 1 papers
- FPR2 (formyl peptide receptor 2): score 0.30; CTD; 1 papers
- IFNG (interferon gamma): score 0.30; CTD; 1 papers
- IGF1 (insulin like growth factor 1): score 0.30; CTD; 1 papers
- IL2RA (interleukin 2 receptor subunit alpha): score 0.30; CTD; 1 papers
- IL6 (interleukin 6): score 0.30; CTD; 2 papers
- IL12B (interleukin 12B): score 0.30; CTD; 1 papers
- LEP (leptin): score 0.30; CTD; 1 papers
- SMAD3 (SMAD family member 3): score 0.30; CTD; 1 papers
- MST1 (macrophage stimulating 1): score 0.30; CTD; 1 papers
- MTHFR (methylenetetrahydrofolate reductase): score 0.30; CTD; 1 papers
- PPARA (peroxisome proliferator activated receptor alpha): score 0.30; CTD; 1 papers
- PPARG (peroxisome proliferator activated receptor gamma): score 0.30; CTD; 1 papers
- PTPN2 (protein tyrosine phosphatase non-receptor type 2): score 0.30; CTD; 1 papers
- CCL2 (C-C motif chemokine ligand 2): score 0.30; CTD; 1 papers
- SLC11A1 (solute carrier family 11 member 1): score 0.30; CTD; 1 papers
- TCF7 (transcription factor 7): score 0.30; CTD; 1 papers
- TLR4 (toll like receptor 4): score 0.30; CTD; 1 papers
- TYK2 (tyrosine kinase 2): score 0.30; CTD; 1 papers
- VTN (vitronectin): score 0.30; CTD; 1 papers
- PHOX2B (paired like homeobox 2B): score 0.30; CTD; 1 papers
- ADIPOQ (adiponectin, C1Q and collagen domain containing): score 0.30; CTD; 1 papers
- TLR9 (toll like receptor 9): score 0.30; CTD; 2 papers
- ATG16L1 (autophagy related 16 like 1): score 0.30; CTD; 2 papers
- BACH2 (BACH transcriptional regulator 2): score 0.30; CTD; 1 papers
- ERAP2 (endoplasmic reticulum aminopeptidase 2): score 0.30; CTD; 1 papers
- NLRP3 (NLR family pyrin domain containing 3): score 0.30; CTD; 1 papers
- TAGAP (T cell activation RhoGTPase activating protein): score 0.30; CTD; 1 papers
- IL23R (interleukin 23 receptor): score 0.30; CTD; 2 papers
- GPBAR1 (G protein-coupled bile acid receptor 1): score 0.30; CTD; 1 papers
- NKX2-3 (NK2 homeobox 3): score 0.30; CTD; 3 papers
- DENND1B (DENN domain containing 1B): score 0.30; CTD; 1 papers
- CCNY (cyclin Y): score 0.30; CTD; 1 papers
- CIBAR2 (CBY1 interacting BAR domain containing 2): score 0.30; CTD; 1 papers
- IRGM (immunity related GTPase M): score 0.30; CTD; 4 papers

UMLS: C0156147
